Brain expression cluster 37: Neurons - Mixed function
Homo sapiens, Human Protein Atlas

Genes (337):
A3GALT2, ABCB9, ADAM19, ADAMTS13, ADCY10, AFF3, AL161785.2, ALOXE3, ALS2CL, AMER3, ANK3, ANKH, ANKRD16, ANKRD18B, ANKRD36, ANO1, AOC2, AP1G2, AP5B1, AP5Z1, ARHGAP9, ARMCX5-GPRASP2, ASAP2, ASNS, ASPDH,
ASTN2, ATG2B, ATP6V1B1, AUNIP, BBS7, BDP1, BEND6, BIVM-ERCC5, BMPER, BRME1, BRSK2, BTLA, C11orf68, C19orf73, C1orf35, C20orf173, C20orf203, C2CD5, C6orf141, CA1, CA10, CA3, CABLES2, CALN1, CCDC177,
CCDC73, CCDC91, CCM2L, CCNI, CCSER1, CDCA3, CDRT15, CELA2A, CELA2B, CEP152, CER1, CES3, CGB2, CHAF1A, CIC, CITED2, CKM, CLDN9, CPAP, CPSF1, CTHRC1, CYP2E1, DDHD1, DDHD2, DDX51,
DEFB130A, DEFB130B, DEFB134, DEFB136, DGKG, DMC1, DNAJC9, DNMT3A, DRD4, DYNC1H1, E4F1, EBLN1, ECT2, EIF2S3B, EIF3CL, EIF4E1B, ELAVL3, ELOVL6, ENDOV, ENSG00000270249, ENSG00000285733, ENSG00000285920, ENSG00000289281, EPHA7, EPHB3,
EPX, EXOC3L1, EYS, FAM194C, FANCI, FGF17, FGF22, FGF9, FIZ1, FLCN, FOXD4, FOXD4L5, FRG2B, GABRD, GALNT9, GCM2, GDPD1, GFY, GIT2, GJB7, GLB1L3, GP6, GPANK1, GPCPD1, GRIN2C,
GRM6, H3-4, HERC3, HR, HSD11B2, HSF4, HYAL3, IDI2, IFFO1, IFNA1, IFNA8, IFNE, IGLV1-50, IGLV1-51, IGLV9-49, IGSF21, IL17RE, INHBC, INTS11, IPPK, JRK, KCNAB3, KCNC1, KCND2, KCNJ11,
KCNK10, KCNK12, KDM2B, KHK, KLC4, KLF9, KLHL17, KLK14, KPNA5, KRTAP5-2, LIPC, LOC128092246, LRRC37A2, LRRC66, LYG1, LYPD2, MADCAM1, MAGEA8, MAP3K13, MAPK9, MATCAP1, MBD2, MBLAC1, MCF2L, MEIKIN,
MLLT6, MLXIPL, MPND, MPRIP, MRGBP, MRPL2, MRPS5, MS4A15, MSANTD3, MSH4, MTCL3, NAA80, NARF, NBEA, NCCRP1, NCOA7, NDC80, NDRG3, NDUFA9, NEUROD2, NFKBIL1, NKPD1, NLRP2B, NOXO1, NPC1L1,
NPIPA1, NPIPA8, NR1D1, NXPH3, OR1F1, OR3A3, OSBP2, OSR2, PCDHAC1, PCDHB15, PCSK9, PDZD7, PERCC1, PGBD4, PHF14, PHF7, PIK3CA, PKD1, PLCG1, PLCXD1, PLPP7, PLXDC1, POLE3, POLQ, POU6F1,
PP2D1, PPARG, PPFIA4, PPIP5K2, PRKAB2, PRKCZ, PROM2, PRR19, PRRT2, PRRT3, PTGR3, PUS7, QRICH2, RAB37, RAD54L, RAI1, RASGRF1, RASGRP1, RASSF7, RBFOX3, RECQL4, RGS11, RINL, RIPPLY2, RNASEH2C,
RPEL1, RPP14, RTEL1, RWDD2B, SCML1, SCNN1D, SCRT2, SCTR, SCX, SEPTIN12, SFTPA1, SFTPA2, SIRT4, SLC10A5, SLC16A7, SLC20A1, SLC22A13, SLC25A4, SLC25A40, SLC26A1, SLC30A8, SLC9A3, SLURP1, SLURP2, SMIM13,
SMIM38, SMIM46, SNAPC3, SOX12, SPATS2, SPDYE16, SPINK6, SPIRE2, SPTB, SRD5A1, SRRM3, SRRM4, ST8SIA5, STARD10, STKLD1, STRC, STX3, STXBP5L, SYCE1, SYT12, TBC1D3I, TBL3, TCAF2, TCERG1, TEF,
TENT5B, TEX12, TFAP4, TGFBR3L, THOC5, TMEM143, TMEM223, TMEM229B, TMEM86B, TMPRSS9, TNFRSF18, TNFSF4, TP53TG3D, TRIM3, TRIM44, TRIM52, TRMT6, TRPC1, TSHZ1, TTC39B, UBXN8, UNC79, VPS36, VPS51, WASHC2A,
WDR4, YIPF4, YPEL3, ZC3H8, ZNF138, ZNF385B, ZNF595, ZNF668, ZNF835, ZNF865, ZNG1C, ZYX
